GO term: D-glucose:sodium symporter activity
Species: Xenopus laevis
Database: Gene Ontology annotations
Description: Enables the transfer of a solute or solutes from one side of a membrane to the other according to the reaction: D-glucose(out) + Na+(out) = D-glucose(in) + Na+(in).
Identifier: GO:0005412
Synonyms: glucose:sodium symporter activity; sodium/glucose symporter activity
Parent terms: is a carbohydrate:monoatomic cation symporter activity; is a solute:sodium symporter activity; is a D-glucose transmembrane transporter activity
Aspect: molecular function
Evidence codes: ISS sequence or structural similarity

Genes annotated directly (1):
- slc60a2.S (solute carrier family 60 member 2 S homeolog): enables, ISS
